Organism: Rattus norvegicus
Source: Gene Ontology annotations
Aspect: biological process
Evidence codes: IBA biological aspect of ancestor; IDA direct assay; IMP mutant phenotype; ISO sequence orthology; ISS sequence or structural similarity

Genes annotated directly (8):
- Enpp7 (ectonucleotide pyrophosphatase/phosphodiesterase 7): involved in, ISS; ISO
- Pla2g6 (phospholipase A2 group VI): involved in, IDA PMID:18936091; IBA
- Prkcd (protein kinase C, delta): involved in, ISO
- Sphk2 (sphingosine kinase 2): involved in, ISO
- Ccn1 (cellular communication network factor 1): acts upstream of or within, ISO
- Smpd3 (sphingomyelin phosphodiesterase 3): involved in, IMP PMID:20096352
- Znf750 (zinc finger protein 750): acts upstream of or within, ISO
- Sirt3 (sirtuin 3): involved in, ISO

GO term: positive regulation of ceramide biosynthetic process
Any process that activates or increases the frequency, rate or extent of ceramide biosynthetic process.
Identifier: GO:2000304
Synonyms: positive regulation of ceramide anabolism; positive regulation of ceramide biosynthesis; positive regulation of ceramide formation; positive regulation of ceramide synthesis
Parent terms: is a positive regulation of sphingolipid biosynthetic process; is a regulation of ceramide biosynthetic process
Regulates: positively regulates ceramide biosynthetic process
